optic cup structural organization
Bos taurus, Gene Ontology annotations

The process that contributes to creating the structural organization of the optic cup. This process pertains to the physical shaping of the rudimentary structure.

Identifier: GO:0003409
Synonyms: optic cup structural organisation
Parent terms: is a anatomical structure arrangement; part of optic cup morphogenesis involved in camera-type eye development
Aspect: biological process
Evidence codes: ISS sequence or structural similarity

Genes annotated directly (1):
- TFAP2A (transcription factor AP-2 alpha): involved in, ISS
